Set: Dasatinib BOSS
Species: Homo sapiens
Database: Enrichr library DSigDB
Set type: genes related to a drug: targets, kinase assay hits, perturbation signatures and literature links
Resource: http://tanlab.ucdenver.edu/DSigDB/DSigDBv1.0/

Genes (106):
ABCA1, ABCG2, ABL1, ABL2, AHR, AK5, AKR1B1, AR, ATP8A2, AURKB, BBS9, BCL2, BCL2L1, BCR, BLK, BMX, BTK, CASP3, CASP8, CAV3, CBX8, CD34, CDT1, COG3, CPP,
CSF1, CSF1R, CSF2, CSK, CXCL12, CYP19A1, DDR1, DDR2, EGF, EGFR, EPHA1, EPHA2, EPHA3, EPHA4, EPHA5, EPHA8, EPHB1, EPHB2, EPHB3, EPHB4, ERBB2, ESR1, FGR, FLT1, FRK,
FYN, GAK, GCK, GMNN, HCK, HLP, HPD, IFNA17, IGFBP1, IL3, IL6, INS, JAK2, KDR, KIT, LCK, LYN, MAPK3, MET, MRC1, MTF1, MTOR, NR0B1, NR2F2, NR3C1,
PAX3, PDGFRA, PDGFRB, PHETA1, PPARD, PPARG, PRNP, PRRT2, PTEN, PTK2, PTK2B, PTK6, PXDN, RASGRF1, SIK1, SIK2, SMAD3, SRC, STAT3, TACR2, TDP1, TEC, TNF, TNK2, TP53,
TPM3, TPSD1, TRAF3, TXK, VEGFA, YES1
